Disease: familial Mediterranean fever
Species: Rattus norvegicus
Database: Alliance of Genome Resources disease annotations
Description: An autoinflammatory disease characterized by recurrent episodes of fever and acute inflammation of the membranes lining the abdomen, joints and lungs; that has material basis in mutations in the MEFV gene, which encodes the protein pyrin.
Identifier: DOID:2987
Synonyms: benign paroxysmal peritonitis; Familial Paroxysmal Polyserositis; FAMILIAL PERIODIC FEVER; FMF; Periodic Disease; periodic diseases
Parent terms: is a autosomal genetic disease; is a Hereditary Autoinflammatory Diseases
Evidence codes: IEA electronic annotation

Associated genes (20):
- Abcb1a (ATP binding cassette subfamily B member 1A): implicated via orthology, IEA based on ABCB1 (Hsa)
- Abcb1b (ATP-binding cassette, sub-family B member 1B): implicated via orthology, IEA based on ABCB1 (Hsa)
- Ace (angiotensin I converting enzyme): implicated via orthology, IEA based on ACE (Hsa)
- Adipoq (adiponectin, C1Q and collagen domain containing): marker via orthology, IEA based on ADIPOQ (Hsa)
- Cat (catalase): marker via orthology, IEA based on CAT (Hsa)
- Cyp3a2 (cytochrome P450, family 3, subfamily a, polypeptide 2): implicated via orthology, IEA based on CYP3A4 (Hsa)
- Cyp3a62 (cytochrome P450, family 3, subfamily a, polypeptide 62): implicated via orthology, IEA based on CYP3A4 (Hsa)
- Cyp3a9 (cytochrome P450, family 3, subfamily a, polypeptide 9): implicated via orthology, IEA based on CYP3A4 (Hsa)
- F2 (coagulation factor II, thrombin): marker via orthology, IEA based on F2 (Hsa)
- Igf1 (insulin-like growth factor 1): marker via orthology, IEA based on IGF1 (Hsa)
- Il18 (interleukin 18): marker via orthology, IEA based on IL18 (Hsa)
- Il1b (interleukin 1 beta): marker via orthology, IEA based on IL1B (Hsa)
- Il6 (interleukin 6): marker via orthology, IEA based on IL6 (Hsa)
- Mefv (MEFV innate immunity regulator, pyrin): implicated via orthology, IEA based on MEFV (Hsa), Mefv (Mmu)
- Mthfr (methylenetetrahydrofolate reductase): implicated via orthology, IEA based on MTHFR (Hsa)
- Nod2 (nucleotide-binding oligomerization domain containing 2): implicated via orthology, IEA based on NOD2 (Hsa)
- Pomc (proopiomelanocortin): implicated via orthology, IEA based on POMC (Hsa)
- Serpine1 (serpin family E member 1): implicated via orthology, IEA based on SERPINE1 (Hsa)
- Thbd (thrombomodulin): marker via orthology, IEA based on THBD (Hsa)
- Tlr4 (toll-like receptor 4): implicated via orthology, IEA based on TLR4 (Hsa)
